GO term: protein serine/threonine kinase activator activity
Species: Dictyostelium discoideum
Database: Gene Ontology annotations
Description: Binds to and increases the activity of a protein serine/threonine kinase.
Identifier: GO:0043539
Synonyms: protein ser/thr kinase activator activity
Parent terms: is a protein kinase activator activity
Child terms with annotated genes: cyclin-dependent protein serine/threonine kinase activator activity (4)
Aspect: molecular function
Evidence codes: IBA biological aspect of ancestor; IDA direct assay; IEA electronic annotation

Genes annotated directly (4):
- DDB_G0284307 (Mo25-like family protein): enables, IBA
- fray1 (FRAY subfamily protein kinase): enables, IEA; IBA
- fray2 (FRAY subfamily protein kinase): enables, IEA; IBA
- rab1A (Rab GTPase): enables, IDA (has input UniProtKB:Q8SSS9) PMID:21551065

Further genes annotated to more specific terms (4):
cks1, cycK, DDB_G0275277, DDB_G0302588
